# CCND1-20090754-RETINA-MOUSE

Organism: Mus musculus (genes given as human orthologs)
Source: Harmonizome dataset ChEA Transcription Factor Binding Site Profiles
Set type: transcription factor binding site profile
Association: gene-transcription factor binding site profile associations from low-throughput or high-throughput transcription factor functional studies
Measurement: association by data aggregation

Genes (2027):
AAAS, AAK1, AAMP, AASDHPPT, ABCA7, ABCB8, ABCC5, ABCD2, ABCE1, ABCF2, ABCF3, ABHD11, ABHD15, ABHD17A, ABHD17B, ABHD8, ABTB1, ABTB2, ACAA1, ACAD11, ACADSB, ACAT2, ACBD4, ACBD5, ACD,
ACER1, ACIN1, ACO2, ACOX1, ACP6, ACSL5, ACSS2, ACTB, ACTG1, ACTL6A, ACTN3, ACTR1A, ACTR6, ACTRT3, ACYP1, ADD3, ADI1, ADISSP, AFF1, AFF4, AFMID, AGBL5, AGFG2, AGO1, AGPAT1,
AGPAT4, AHCYL2, AHSA1, AIMP1, AIMP2, AIP, AIPL1, AJUBA, AK2, AKAP8, AKAP8L, AKR1E2, AKT1S1, ALDH18A1, ALDH2, ALDH6A1, ALDOA, ALG14, ALG2, ALKBH5, ALKBH6, ALMS1, AMMECR1L, AMZ2, ANAPC1,
ANAPC10, ANAPC13, ANAPC16, ANAPC5, ANKFY1, ANKRD16, ANKRD27, ANKRD34A, ANKRD40, ANKRD49, ANKRD54, ANKS3, ANKZF1, ANO6, ANP32A, ANP32E, AP1G2, AP1M1, AP2A1, AP2A2, AP3M2, AP4M1, APBB1, APBB3, APEH,
APH1B, APLF, APOO, APP, ARF4, ARHGAP1, ARHGAP17, ARHGAP19, ARHGAP26, ARHGEF3, ARID4B, ARID5B, ARL6IP6, ARMC5, ARMCX1, ARPC4, ARRDC4, ARSK, ASAP3, ASB1, ASGR1, ASH2L, ASIC4, ASPNAT, ASRGL1,
ASXL1, ASXL2, ATAD5, ATF7, ATF7IP, ATG101, ATG2A, ATG4A, ATG9A, ATM, ATOSB, ATP5F1B, ATP5F1D, ATP5MC1, ATP5MC2, ATP5MG, ATP5PO, ATP6V0D1, ATP6V1A, ATP6V1D, ATP6V1E1, ATP6V1F, ATPSCKMT, ATXN2L, ATXN7L2,
AUP1, AURKB, AXIN1, AXIN2, B3GALNT2, B3GALT4, B3GNT5, B4GALT1, BABAM2, BACC1, BAD, BAG4, BAG6, BAMBI, BANP, BAZ1B, BCAS3, BCKDHA, BCL11A, BCL11B, BCL2L11, BCL2L12, BCL7B, BCLAF1, BET1L,
BICD2, BIRC2, BIRC5, BIVM, BLCAP, BLM, BLOC1S6, BLZF1, BNIP3L, BORCS7, BPGM, BRCA1, BRD2, BRD8, BRD9, BRMS1L, BSDC1, BST2, BTD, BTF3L4, BTN2A2, BUD13, BYSL, C12orf57, C12orf60,
C14orf119, C16orf90, C1orf198, C1orf35, C1orf74, C2CD2L, C2CD3, C2orf76, C5orf52, C8orf33, C9orf43, C9orf50, C9orf78, C9orf85, CA5A, CAB39L, CACNB1, CACYBP, CADM1, CALCOCO1, CAMTA2, CAPN2, CAPNS1, CAPRIN1, CAPZA1,
CARF, CARS1, CASC3, CASKIN2, CBARP, CBLL1, CBR1, CBX3, CBX4, CCDC12, CCDC127, CCDC14, CCDC141, CCDC186, CCDC28B, CCDC40, CCDC47, CCDC77, CCDC9, CCHCR1, CCN1, CCND2, CCNG2, CCNI, CCNT1,
CCNT2, CCP110, CCT2, CCT3, CCT5, CCT6B, CCT7, CD164, CD2BP2, CDC123, CDC25A, CDC26, CDC42EP2, CDC42EP4, CDC42SE1, CDC5L, CDCA2, CDCA3, CDCA7, CDH11, CDK19, CDK2, CDK2AP1, CDK2AP2, CDK5,
CDK5R2, CDK8, CDKL3, CDNF, CDR2, CDS2, CENPA, CENPL, CENPN, CENPO, CENPP, CENPQ, CENPT, CEP57, CEP57L1, CEP85, CEP89, CEP95, CFAP300, CFAP69, CFAP74, CFL1, CGGBP1, CHCHD5, CHD4,
CHEK1, CHEK2, CHFR, CHID1, CHMP2A, CHMP7, CHTF18, CHTF8, CIART, CIC, CILK1, CISD1, CISH, CITED2, CKS1B, CKS2, CLCN2, CLEC11A, CLIC1, CLK4, CLP1, CLPP, CLPX, CLSPN, CMSS1,
CMTM3, CNKSR3, CNN2, CNN3, CNOT3, CNOT4, CNOT9, CNPY4, CNTNAP1, COA7, COL12A1, COL13A1, COL1A2, COL25A1, COMMD8, COPB2, COPE, COPG1, COPS3, COPS5, COPS7B, COPZ1, COQ8B, CORO1C, COX19,
COX20, COX6B2, CPSF4, CPT1C, CRABP2, CRB3, CREB3, CREB3L2, CREBZF, CRELD1, CRY1, CRYZL1, CSDE1, CSE1L, CSNK1D, CSNK1G3, CSNK2A1, CSNK2B, CTBP1, CTDNEP1, CTF1, CTNS, CWC15, CXCR4, CYB561A3,
CYB5R5, CYBC1, CYFIP1, CYP46A1, CYTH1, CYTH2, DAB1, DACH1, DACT1, DARS2, DAZAP1, DBI, DCAF11, DCAF17, DCAF7, DCK, DCPS, DCTN4, DCTN5, DCTPP1, DCUN1D2, DCUN1D4, DCXR, DDAH2, DDB1,
DDIT3, DDIT4, DDR1, DDT, DDX39A, DDX39B, DDX3X, DDX41, DDX42, DDX49, DDX5, DDX54, DEAF1, DEDD, DEDD2, DERL1, DERL2, DESI1, DIDO1, DLG4, DLL3, DNAAF10, DNAAF19, DNAJB11, DNAJB12,
DNAJC14, DNAJC17, DNAJC7, DNAL4, DNASE1L1, DNM2, DNMT1, DNPEP, DOLPP1, DPAGT1, DPF3, DPH5, DPP3, DRAXIN, DRC3, DRG1, DSCR8, DTL, DUS3L, DUSP1, DUSP10, DUSP23, DUSP4, DUSP6, DUSP7,
DVL2, DVL3, DXO, DYNC1I2, DYNC1LI1, DYRK1B, DYRK2, E2F3, EAF2, EAPP, ECD, ECI2, EED, EEF1B2, EEF2, EEIG1, EFCAB11, EFNA1, EFNA4, EFNA5, EFNB1, EFNB3, EFTUD2, EGR1, EIF2AK3,
EIF2B2, EIF2S1, EIF3B, EIF3D, EIF3K, EIF4A1, EIF4E2, EIF5, EIF5A, EIF5B, EIF6, ELK3, ELL, ELMO2, ELOC, ELOVL4, ELOVL6, ELP1, ELP4, ELP5, EMC10, EME1, EMILIN1, EML4, EMP3,
EMX2, ENAH, ENKD1, ENO3, ENO4, ENOX2, ENSA, EPB41, EPHA4, EPHB4, EPM2AIP1, EPRS1, ERG28, ERGIC3, ERH, ESRRA, ESYT1, ETFB, ETFDH, ETV1, EWSR1, EXOSC5, EYA3, EZH2, FAAP24,
FADS1, FAHD1, FAM131B, FAM161A, FAM168A, FAM174C, FAM185A, FAM216A, FAM76B, FARP2, FASN, FBH1, FBXL12, FBXL13, FBXL15, FBXL19, FBXL22, FBXO2, FBXO44, FBXO48, FBXO5, FBXO8, FBXO9, FBXW11, FBXW5,
FDFT1, FDXACB1, FDXR, FEM1A, FEM1B, FERMT2, FERRY3, FGF12, FGF8, FGFR1OP2, FHOD1, FICD, FIG4, FIGN, FIS1, FIZ1, FKBP10, FKBP11, FKBP14, FKTN, FLCN, FLII, FMC1, FN1, FNDC3A,
FNTB, FOS, FOSB, FOXO3, FOXP3, FOXP4, FOXRED1, FRG1, FSCN1, FSCN2, FSTL3, FTL, FTSJ1, FTSJ3, FUS, FXR2, FZD10, FZD2, G0S2, GABARAP, GABARAPL1, GABPA, GABPB2, GADD45G, GAL3ST3,
GALE, GALT, GAMT, GART, GATA3, GATAD2A, GATD1, GBF1, GDE1, GDF9, GDPD1, GET3, GGN, GGT7, GIN1, GIT1, GIT2, GLA, GLB1, GLCCI1, GLI1, GLOD4, GLUL, GLYR1, GMFG,
GNA12, GNB2, GOLGA7, GOLPH3L, GOSR1, GOT1, GOT2, GPALPP1, GPANK1, GPBP1L1, GPC6, GPN1, GPN3, GPR108, GPR137, GPR137B, GPR19, GPX7, GRHPR, GRIK5, GRIP1, GRK4, GRK6, GRN, GSE1,
GSK3A, GSK3B, GSPT1, GSTM5, GSX2, GTF2E1, GTF2F1, GTF2I, GTF3C1, GTF3C2, GTF3C6, GTPBP1, GTPBP2, GTPBP6, GZF1, H1-2, H1-3, H2AC20, H2AZ1, H2BC3, H2BC6, H2BP2, H3-3B, H3C10, H3C11,
H3C2, H3C3, H3C6, H3C8, H4C11, H4C14, H4C6, H4C8, HACL1, HACL2, HADHA, HADHB, HAGH, HAGHL, HAS2, HAUS2, HAX1, HBP1, HCFC1, HCFC1R1, HDAC6, HDDC3, HDGFL2, HDLBP, HEATR1,
HEATR3, HECTD3, HELZ, HEMGN, HERPUD1, HES6, HES7, HEXIM1, HEY1, HIC2, HIGD2A, HINT3, HIP1, HIPK2, HIRIP3, HIVEP1, HLTF, HMG20A, HMG20B, HMGB2, HMGN5, HMMR, HNRNPA1, HNRNPA2B1, HNRNPC,
HNRNPD, HNRNPH1, HNRNPH2, HNRNPL, HNRNPUL1, HOXA1, HOXA2, HOXB3, HRAS, HS2ST1, HS3ST3B1, HSCB, HSD17B10, HSD17B4, HSP90AB1, HSPA13, HSPA14, HSPA2, HSPA5, HSPA8, HSPA9, HSPB6, HTT, HUS1, HUWE1,
HYAL2, HYOU1, ICAM5, ID2, ID3, IDH1, IDH3G, IDI1, IER2, IFIT2, IFRD1, IFT122, IFT20, IFT27, IFT38, IFT80, IGF1R, IGF2BP1, IGF2BP3, IGFBP2, IGFBP4, IGFBP5, IGSF8, IGSF9, IKZF5,
IL17RC, IL23A, ILF3, IMMP1L, IMMT, IMP4, INCA1, INCENP, ING1, ING4, INIP, INO80, INO80B, INPP5F, INPP5K, INPPL1, INSIG1, INSL6, INTS11, INTS3, INTS6L, INTS7, INTS9, IPMK, IPO13,
IRF2, IRF2BP1, IRF2BPL, IRGQ, IRS1, IRX5, ISCU, ISL2, ISLR2, ITGA3, ITIH5, ITM2C, ITPKC, ITPR1, IVNS1ABP, IWS1, JARID2, JMJD4, JOSD1, JUN, KAT7, KATNA1, KATNAL2, KATNB1, KAZALD1,
KBTBD3, KBTBD8, KCNAB2, KCNJ2, KCNN2, KCNU1, KCTD7, KCTD9, KDM3A, KDM4A, KDM5C, KDM6A, KDM6B, KDM8, KHSRP, KIAA0753, KIF13A, KIF1B, KIF20A, KIF24, KIF26B, KIFC2, KLF10, KLF11, KLF13,
KLF16, KLF6, KLF7, KLHDC10, KLHDC3, KLHDC9, KLHL18, KLHL26, KLHL28, KLHL7, KLHL9, KMT2B, KMT5A, KMT5C, KRTCAP2, L3MBTL3, LAMC1, LAMTOR2, LAPTM4A, LARGE1, LARGE2, LARP7, LARS2, LAS1L, LASP1,
LBH, LCA5, LCK, LCMT1, LCN2, LDB1, LENG8, LENG9, LEPROT, LGMN, LIN28B, LIN37, LIN52, LINGO4, LIPE, LLGL2, LMBR1L, LMO4, LNPEP, LNX2, LONP1, LOXL2, LPXN, LRBA, LRCH4,
LRFN4, LRIF1, LRIG1, LRP1, LRP4, LRP8, LRRC24, LRRC42, LRRC45, LRRC56, LSM3, LSM4, LTAP1, LTBP4, LTO1, LUC7L3, LZTS2, M6PR, MACO1, MAD2L1BP, MAD2L2, MAF1, MAFB, MAFF, MAGED2,
MAGI3, MAMSTR, MAN1B1, MAP2K7, MAP3K11, MAP3K12, MAP3K14, MAP3K2, MAP3K6, MAP4K1, MAP6, MAP7D1, MAPK7, MAPKAPK3, MAPRE2, MARCKS, MARK2, MARS1, MAT2B, MAX, MBD3, MBD6, MBLAC2, MBOAT7, MC4R,
MCCC1, MCM2, MCM4, MCM6, MCOLN1, MCRIP2, MCRS1, MDK, ME2, MED19, MED20, MED25, MED31, MEF2B, MEF2D, MEIS1, MEPCE, MESD, MEST, METTL26, METTL4, MFN2, MFSD11, MFSD12, MGAT1,
MGRN1, MGST3, MICAL1, MICOS13, MIDN, MIEF2, MIS12, MIS18A, MIX23, MLH1, MLLT10, MLLT11, MLLT6, MLST8, MLX, MMAB, MMACHC, MMGT1, MMUT, MND1, MNT, MOB1A, MON1B, MORF4L1, MOSPD3,
MPDU1, MPLKIP, MPND, MPP2, MPST, MRE11, MRPL13, MRPL15, MRPL18, MRPL27, MRPL34, MRPL37, MRPL51, MRPS12, MRPS14, MRPS18B, MRRF, MSH3, MSH5, MSRB1, MSRB2, MTBP, MTERF2, MTF2, MTFMT,
MTFP1, MTHFD1, MTHFD2, MTRFR, MUC1, MUS81, MVB12A, MVD, MVK, MXD4, MXI1, MYCL, MYCN, MYD88, MYG1, MYH10, MYL11, MYL12B, MYL4, MYL6B, MYNN, MYPOP, MZF1, NAA38, NAA50,
NAB2, NAPA, NARF, NASP, NAT10, NAT14, NBR1, NCAM1, NCAPD2, NCAPD3, NCBP3, NCOA5, NCOR2, NDC80, NDE1, NDEL1, NDUFA10, NDUFA13, NDUFA2, NDUFAF3, NDUFB10, NDUFB6, NDUFS1, NDUFS8, NDUFV3,
NECTIN2, NECTIN4, NEFL, NEGR1, NEK2, NEK8, NFATC2IP, NFATC3, NFATC4, NFE2L1, NFE2L2, NFIA, NFIC, NFX1, NFYA, NGDN, NHP2, NIBAN2, NLGN2, NLGN3, NLK, NMT1, NMT2, NNT, NOA1,
NOG, NOL6, NOLC1, NONO, NOP14, NOP16, NOPCHAP1, NOTCH4, NPC2, NPHP4, NPM3, NR2F1, NR2F2, NR4A2, NR6A1, NREP, NRN1, NRP1, NRTN, NSUN2, NSUN4, NT5C3A, NT5M, NTMT1, NUB1,
NUCB2, NUCLEOLIN, NUDCD1, NUDCD2, NUDT16L1, NUDT18, NUDT5, NUMBL, NUP133, NUP153, NUP50, NUP58, NUP62, NUP85, NUP88, NUSAP1, NWD1, NXN, NXPH3, OARD1, OAT, OAZ1, ODAD3, OGDH, OGFOD1,
OGG1, OLFML3, OPA3, ORAI3, ORC6, ORMDL3, OSER1, OSR2, OTX1, P3H4, PA2G4, PABPN1, PAF1, PAFAH1B3, PAFAH2, PAGR1, PAICS, PAIP2, PAK4, PAN2, PANK4, PARD6A, PARP11, PARP3, PARVA,
PASK, PATZ1, PAX3, PAXIP1, PAXX, PBX2, PBX4, PCBP1, PCBP4, PCCB, PCDH10, PCDH17, PCDH18, PCDH7, PCF11, PCGF1, PCGF2, PCMT1, PCMTD2, PCNA, PCNX3, PCNX4, PCYOX1L, PDCD10, PDCL,
PDCL3, PDE12, PDE4DIP, PDE6D, PDGFRA, PDK2, PDP2, PDXDC1, PEAK1, PEF1, PEG3, PELO, PER1, PEX16, PEX5, PFDN2, PFKFB2, PFKFB3, PFKFB4, PFKL, PFN1, PGM2, PGM2L1, PHF10, PHF12,
PHF13, PHF23, PHF5A, PHKG2, PHOSPHO2, PHPT1, PIAS3, PIAS4, PIDD1, PIF1, PIGF, PIGL, PIGO, PIGT, PIK3R2, PIK3R3, PIM1, PIM3, PIMREG, PIN1, PINX1, PIP4K2B, PIP4K2C, PIP4P1, PIP5K1B,
PITPNC1, PITX3, PKD2L2, PKNOX2, PLA2G12A, PLA2G6, PLAA, PLAGL2, PLCB3, PLEKHA8, PLEKHG2, PLEKHH3, PLEKHJ1, PLEKHO2, PLIN3, PLRG1, PLS3, PLSCR3, PLXDC1, PLXNA2, PMPCB, PMS2, PNKD, PNO1, PNPLA6,
POC1A, POGLUT2, POLD2, POLD3, POLE3, POLN, POLR1G, POLR2A, POLR2B, POLR2H, POLR3K, POMT1, POP7, POU2F1, POU3F3, PPDPF, PPM1A, PPM1B, PPM1D, PPM1K, PPME1, PPOX, PPP1CB, PPP1R10, PPP1R13L,
PPP1R14B, PPP1R15B, PPP1R3F, PPP1R7, PPP1R8, PPP2R1A, PPP2R3C, PPP2R5B, PPP6R1, PPP6R3, PPT2, PRCC, PRCP, PRDX2, PREPL, PRKAB2, PRKAG1, PRKAR1A, PRKCE, PRKCI, PRKCSH, PRKDC, PRMT2, PRPF31, PRPF4,
PRPF40A, PRPF8, PRR11, PRR14, PRRC2A, PRRT1, PRRX1, PRX, PSAP, PSENEN, PSMA1, PSMA5, PSMB10, PSMB3, PSMB6, PSMC5, PSMD10, PSMD12, PSMD13, PSME2, PSME3IP1, PSPC1, PSRC1, PTBP1, PTCD1,
PTCD3, PTCH1, PTEN, PTGES2, PTMA, PTPN12, PTPRG, PTRH1, PUF60, PUS10, PUS3, PYM1, QDPR, QPCTL, QRICH1, R3HCC1L, R3HDM1, RAB11B, RAB1A, RAB1B, RAB25, RAB30, RAB43, RAB5A, RAB8A,
RAB8B, RABAC1, RABEP2, RABIF, RABL3, RACK1, RAD51AP1, RAD9A, RAI14, RALB, RALBP1, RANBP1, RANBP10, RANBP9, RAP2A, RAP2B, RASA4, RASSF3, RBBP4, RBBP9, RBL2, RBM14, RBM39, RBM4, RBM48,
RBMX, RBPMS2, RCHY1, RCOR1, RDM1, RETREG3, RFK, RFX5, RFXANK, RGMA, RGMB, RGS9BP, RHBDD3, RHEB, RHEBL1, RHOA, RHOQ, RIC8A, RIC8B, RIN3, RITA1, RMC1, RMND5A, RNASET2, RND1,
RND2, RNF122, RNF126, RNF13, RNF130, RNF145, RNF167, RNF24, RNF31, RNF32, RNF38, RNF4, RNF44, RNF5, RNF6, RNPS1, ROCK1, RPA3, RPAIN, RPGRIP1, RPL10, RPL18, RPL19, RPL3, RPL36,
RPL39, RPL4, RPLP1, RPLP2, RPP14, RPP40, RPRD1B, RPS12, RPS16, RPS19, RPS25, RPS27A, RPS5, RPS6KA2, RPS9, RPTOR, RPUSD1, RPUSD2, RRAS, RREB1, RRM2, RRP7A, RRP9, RS1, RSPRY1,
RSU1, RTF2, RTKN, RTN3, RTN4, RTTN, RUMY1, RUNX1, SAA3P, SACM1L, SALL1, SAMD4B, SAP130, SAP30, SARM1, SARS1, SARS2, SART3, SASS6, SBK1, SCAMP1, SCAMP2, SCAMP3, SCLY, SCN2B,
SCNM1, SDF2, SDHA, SEC11A, SEC11C, SEC23A, SEC23B, SEC61B, SELENOH, SELENOI, SELENOS, SEMA5B, SEMA6A, SENP8, SEPTIN2, SERINC1, SERINC2, SERPINI1, SERTAD1, SERTAD3, SESN2, SESN3, SET, SF1, SF3A2,
SF3B2, SFPQ, SFSWAP, SFXN3, SFXN5, SGF29, SGTA, SH3BP4, SH3BP5L, SHARPIN, SHC1, SHC3, SHISA3, SHKBP1, SHMT2, SHOC2, SHPK, SIL1, SIN3A, SINHCAF, SIRT3, SIX5, SKA2, SKAP2, SKIL,
SLBP, SLC16A13, SLC16A6, SLC19A1, SLC19A2, SLC25A11, SLC25A23, SLC25A25, SLC25A28, SLC25A35, SLC25A37, SLC25A42, SLC25A51, SLC25A6, SLC26A6, SLC27A1, SLC2A4, SLC31A1, SLC33A1, SLC33A2, SLC35A4, SLC35B1, SLC39A10, SLC3A2, SLC41A3,
SLC43A2, SLC4A2, SLC6A8, SLC6A9, SLC9D1, SLX1B, SLX4IP, SMAD4, SMAD6, SMAD7, SMARCA2, SMARCC1, SMARCD3, SMC1A, SMC2, SMC3, SMC4, SMCR8, SMDT1, SMG6, SMG7, SMIM7, SMUG1, SNAI1, SNAP23,
SNAP25, SNAP47, SNAPC5, SNRNP35, SNRNP70, SNRPA, SNRPD2, SNUPN, SNX12, SNX32, SOCS1, SOCS2, SOCS3, SON, SORCS3, SOX12, SOX4, SP1, SPA17, SPAG1, SPAG7, SPAG8, SPHK2, SPNS1, SPOP,
SPRED2, SPRED3, SPRY2, SPRY4, SPSB2, SPTLC2, SPTY2D1, SRD5A1, SREBF1, SREBF2, SRF, SRPRA, SRRM4, SRSF1, SRSF2, SRSF5, SRSF6, SRSF7, SSBP3, SSMEM1, ST13, ST3GAL1, ST7L, STAB1, STAP2,
STARD4, STIM1, STIP1, STK35, STK40, STMN1, STRA13, STRN4, STT3A, STUB1, STX16, STX17, STX4, STX5, SUFU, SUGCT, SUGP1, SUGP2, SUGT1, SUMF2, SUPT4H1, SUPV3L1, SUSD6, SWT1, SYNGR1,
SYNGR4, SYPL1, SYT1, SYVN1, TAB1, TACC3, TADA3, TAF8, TAFAZZIN, TAGAP, TALDO1, TAMALIN, TANC1, TARBP2, TBC1D10B, TBC1D13, TBC1D17, TBC1D23, TBC1D24, TBCB, TBCE, TBCK, TBL1X, TBL2, TBX6,
TCEAL1, TCEAL8, TCEANC2, TCF19, TCF25, TCF3, TCF7L2, TCP1, TCP11L2, TCTA, TDP1, TDRD1, TEDC1, TEPSIN, TERF1, TESK1, TESK2, TFAP4, TFB1M, TFCP2, TFG, TFPT, TFRC, TGFBR1, TGFBRAP1,
TGIF1, TGIF2, THAP11, THAP2, THAP7, THBS3, THNSL1, THOC6, THOP1, THRAP3, TIAL1, TICAM1, TIMD4, TIMM10B, TIMM13, TIMM21, TIMM22, TIMM9, TK1, TKT, TLCD1, TLE1, TLE3, TLN1, TLNRD1,
TLX2, TMBIM6, TMED10, TMED9, TMEM106B, TMEM107, TMEM109, TMEM129, TMEM138, TMEM143, TMEM147, TMEM151A, TMEM167B, TMEM201, TMEM209, TMEM218, TMEM252, TMEM41B, TMEM43, TMEM59, TMEM67, TMEM69, TMEM70, TMEM80, TMEM87A,
TMTC2, TMTC3, TMX1, TMX2, TNFAIP1, TNFAIP8, TNFRSF12A, TNPO2, TNRC18, TNRC6B, TOB1, TOB2, TOM1L2, TOMM40, TOMM70, TONSL, TOP2A, TOP2B, TOP3A, TOPORS, TOX, TP53, TP53I13, TPGS1, TPI1,
TPM4, TPP1, TPP2, TPPP3, TPR, TPRA1, TRAF7, TRAPPC13, TRAPPC3, TRAPPC4, TRIB1, TRIM23, TRIM27, TRIM28, TRIM32, TRIM45, TRIM46, TRIM7, TRIP10, TRIR, TRIT1, TRMT10A, TRMT112, TRMT1L, TRO,
TSEN34, TSLIG1, TSLIG3A, TSNAXIP1, TSPAN31, TSSC4, TSSK6, TST, TTBK1, TTC16, TTC41P, TTLL1, TUBA1C, TUBB, TUBB2B, TUBB4B, TUBG1, TXLNA, TXN2, TXNDC12, TXNDC17, TXNDC9, TYW2, U2AF1L4, U2AF2,
UAP1L1, UBA1, UBA5, UBAP2, UBAP2L, UBB, UBC, UBE2B, UBE2C, UBE2D3, UBE2H, UBE2I, UBE2K, UBE2L6, UBE2T, UBE4A, UBL5, UBN1, UBQLN4, UBR2, UBTF, UBXN6, UCHL1, UHRF1, UNC45A,
UNK, UQCR10, UQCRQ, UROD, USB1, USE1, USP1, USP11, USP22, USP29, USP3, USP38, USP47, USP5, USPL1, UTP18, UTP3, UVRAG, UXS1, VASP, VAT1, VCP, VCPIP1, VGLL4, VIM,
VIPAS39, VKORC1L1, VMA22, VMAC, VPS26A, VPS26C, VPS35, VPS37C, VPS37D, VPS72, VRK3, VTN, WARS2, WASF1, WBP1, WBP11, WBP2, WDCP, WDR12, WDR13, WDR59, WDR75, WFS1, WHR1, WIF1,
WIPF2, WIPI1, WIPI2, WLS, WNK1, WNT5A, WNT7B, WSB1, WWTR1, XAB2, XKR5, XPC, XRCC3, XRCC6, XRN2, YIF1A, YJU2, YJU2B, YOD1, YPEL3, YPEL4, YWHAE, YWHAZ, ZBED3, ZBTB21,
ZBTB45, ZBTB5, ZBTB6, ZBTB7B, ZC2HC1C, ZC3H3, ZCCHC14, ZCWPW1, ZDHHC16, ZDHHC24, ZDHHC5, ZEB2, ZER1, ZFC3H1, ZFP1, ZFP36L1, ZFP36L2, ZFP91, ZFR, ZFTRAF1, ZFYVE1, ZFYVE19, ZFYVE21, ZIC2, ZIC5,
ZKSCAN5, ZMAT5, ZMIZ1, ZMYM3, ZMYND8, ZNF143, ZNF146, ZNF184, ZNF207, ZNF22, ZNF248, ZNF260, ZNF263, ZNF274, ZNF317, ZNF319, ZNF324, ZNF394, ZNF414, ZNF436, ZNF438, ZNF444, ZNF446, ZNF467, ZNF471,
ZNF473, ZNF496, ZNF503, ZNF519, ZNF524, ZNF526, ZNF565, ZNF566, ZNF567, ZNF574, ZNF585A, ZNF622, ZNF665, ZNF672, ZNF687, ZNF689, ZNF691, ZNF692, ZNF761, ZNF790, ZNF91, ZNHIT1, ZPBP2, ZSCAN21, ZSWIM4,
ZWILCH, ZWINT

Study: PMID:20090754
